Disease: aortic valve disease 2
Species: Danio rerio
Database: Alliance of Genome Resources disease annotations
Description: A bicuspid aortic valve disease that has material basis in heterozygous mutation in the SMAD6 gene on chromosome 15q22.
Identifier: DOID:0080334
Synonyms: AOVD2; bicommissural aortic valve
Parent terms: is a autosomal dominant disease; is a bicuspid aortic valve disease
Evidence codes: IEA electronic annotation

Associated genes (6):
- nkx2-5 (NK2 homeobox 5): implicated via orthology, IEA based on NKX2-5 (Hsa)
- fto (FTO alpha-ketoglutarate dependent dioxygenase): implicated via orthology, IEA based on FTO (Hsa)
- mmp2 (matrix metallopeptidase 2): marker via orthology, IEA based on MMP2 (Hsa)
- lmna (lamin A): marker via orthology, IEA based on LMNA (Hsa)
- smad6a (SMAD family member 6a): implicated via orthology, IEA based on SMAD6 (Hsa)
- smad6b (SMAD family member 6b): implicated via orthology, IEA based on SMAD6 (Hsa)
